Organism: Mus musculus
Source: Gene Ontology annotations
Aspect: biological process
Evidence codes: IEA electronic annotation; ISO sequence orthology

Genes annotated directly (2):
- Jak2 (Janus kinase 2): involved in, ISO; IEA
- Tia1 (cytotoxic granule-associated RNA binding protein 1): involved in, ISO; IEA

Genes annotated directly: acts upstream of or within, ISO (4):
- Skp1 (S-phase kinase-associated protein 1)
- Cul1 (cullin 1)
- Rbx1 (ring-box 1)
- Fbxo9 (F-box protein 9)

Genes annotated directly: involved in, ISO (4):
- Carm1 (coactivator-associated arginine methyltransferase 1)
- Mtor (mechanistic target of rapamycin kinase)
- Arrb2 (arrestin, beta 2)
- Sort1 (sortilin 1)

Further genes annotated to more specific terms (15):
Isl1, Ager, Pias4, Ppargc1a, Eif2s1, Spop, Sfrp4, Pla2r1, Gsn, Hdac3, Selplg, Pla2g1b, Hdac1, Capn10, Bad

GO term: positive regulation of epithelial cell apoptotic process
Any process that activates or increases the frequency, rate or extent of epithelial cell apoptotic process.
Identifier: GO:1904037
Synonyms: positive regulation of epitheliocyte apoptotic process; up regulation of epithelial cell apoptotic process; up regulation of epitheliocyte apoptotic process; up-regulation of epithelial cell apoptotic process; up-regulation of epitheliocyte apoptotic process; upregulation of epithelial cell apoptotic process
Parent terms: is a positive regulation of apoptotic process; is a regulation of epithelial cell apoptotic process
Regulates: positively regulates epithelial cell apoptotic process
Child terms with annotated genes: positive regulation of keratinocyte apoptotic process (3); positive regulation of hepatocyte apoptotic process (1); positive regulation of podocyte apoptotic process (3); positive regulation of granulosa cell apoptotic process (1); positive regulation of type B pancreatic cell apoptotic process (7)
